# TCF15 (transcription factor 15)

Organism: Homo sapiens
Source: ChEA3 tissue library, heart
Content: genes co-expressed with the factor in samples of this tissue

Co-expressed genes (300):
MRPL41, COX4I2, SOX18, CHCHD10, NENF, MSRB2, KANK3, AVPR2, HIGD1B, UQCRQ, NDUFB7, COX6A2, DCXR, NDUFA8, CLEC3B, CISD3, GADD45GIP1, PRADC1, MACROD1, ZNF524, NDUFA13, CLDN5, NHERF2, COX4I1, NDUFS3,
AURKAIP1, MZT2B, POLR2J, S100A1, CHADL, COX6B1, TNNI3, MRPL12, NDUFB2, MAP1LC3A, ACADS, UQCC2, COX5B, ATP5ME, NDUFA1, MRPS24, MRPL24, ATP5MC1, NDUFA7, NUDT8, CCDC107, TCAP, ATP5F1D, CPTP, COX14,
COXFA4, SIGIRR, GIMAP1-GIMAP5, HDAC11, PTGDS, RAMP3, CLTB, CA4, CIAO2B, PAM16, MAF1, NDUFB10, CIMAP1B, EGFL7, MRPL40, PSMB10, NDUFS5, TMEM120A, SHISA8, MT-ND3, TNFSF12, GJA4, MCRIP2, MTND2P13, AL513523.1,
AL513523.2, GPIHBP1, NDUFB8, UQCR11, SURF1, HTRA3, COX5A, TUSC2, DHRS4L2, TIMM8B, RILP, COMTD1, PTPRCAP, NDUFA3, NME3, SLX9, RGCC, HINT2, PERM1, SSNA1, SUCLG1, MICOS13, SLC25A11, ANKRD9, EIF4EBP3,
NDUFB6, MARCHF2, SELENOK, SMDT1, REX1BD, GTF3A, MRPL21, FBXL15, FXYD1, TAMALIN, ABTB1, ESRRA, SNRNP25, TNFRSF4, MRPL23, TMEM204, COX6C, NAA38, NDUFAF8, CTSH, MZT2A, ALKBH7, CYC1, HAX1, UQCRB,
ECSIT, TCN2, CSDC2, UBL4A, RPP25L, ECHS1, NDUFS8, DBI, NDUFAB1, UQCRH, CCND3, ZNF358, MTATP6P1, PGP, NR0B2, GTPBP6, MICOS10, IFI27, RHOD, NDUFB11, EXOC3L1, SERP2, LRRC20, ATP5MJ, INAFM1,
AC013262.1, CD52, DUSP26, NKG7, GPT, NDUFA6, TMEM205, FBXW4, MRPL33, S1PR4, TPSAB1, ATP5PF, DOK7, MRPL16, BCL7B, PLPP7, GSDMD, ATG4D, C8orf82, MTCYBP22, MRPL34, UQCC5, SELENOW, NDUFB4, KGD4,
AGPAT2, LDHD, SCN4B, HES4, FASTK, NDUFB9, AS3MT, SLC30A2, TPSB2, SOD1, NDUFB3, NDUFA11, BORCS6, C6orf136, PWWP2B, CDK2AP2, NDUFC1, RSAD1, HSPA12B, SMIM29, VPS4A, GCAT, C16orf86, INPP5K, CIB1,
TMEM126A, CAV3, LIN7B, NAXE, GATB, ATP5PO, TLE5, FBXW5, UQCRFS1, POMC, MRPS12, AIP, CST3, NDUFA12, MTCYBP4, PTGES2, SH2D3C, MRPL54, POLR2I, MRPS18A, PEBP4, GYPC, CH507-9B2.3, ESAM, ATP5IF1,
MT-CO3, RHOH, NDUFAF3, MYPOP, RP11-397E7.4, LSM10, UBE2QL1, RNF208, FUNDC2, UBL5, PLEKHF1, METRN, B3GALT4, PIM3, ACSS1, AGT, ECH1, NOL3, HAPLN2, FLOT1, HEYL, ARHGAP27, TOMM40L, FAM162B, TAFAZZIN,
ANAPC16, VAMP5, MGST2, MRPL38, CTC-260F20.3, ETFA, SDR39U1, MARCHF9, NR1H2, TST, PNPLA2, RPS19BP1, HACL2, RAMP2, CRYAB, DMAC1, COQ3, CIDEB, FABP3, COA3, ZNF541, TXN2, PARP10, THEM6, PDGFRL,
EIF3K, PEBP1, HPCAL1, MPC2, KRT10, SDHB, CKB, SPR, ITPK1, ATP5MG, UBE2B, NINJ1, LAMTOR5, TINAGL1, MB, BSG, MFNG, TRIM54, HSPB6, ANTKMT, VEGFB, FAM229B, C14orf180, NALF2, ELOB
